lymphocyte aggregation
Rattus norvegicus, Gene Ontology annotations

The adhesion of one lymphocyte to one or more other lymphocytes via adhesion molecules.

Identifier: GO:0071593
Parent terms: is a leukocyte aggregation
Child terms with annotated genes: T cell aggregation (2)
Aspect: biological process
Evidence codes: IEA electronic annotation; ISO sequence orthology

Genes annotated directly (3):
- Jam2 (junctional adhesion molecule 2): involved in, ISO
- Rac2 (Rac family small GTPase 2): involved in, IEA; ISO
- Stk10 (serine/threonine kinase 10): involved in, ISO

Further genes annotated to more specific terms (2):
- Msn (moesin)
- Spn (sialophorin)
